# cellular response to glyceraldehyde

Organism: Rattus norvegicus
Source: Gene Ontology annotations
Aspect: biological process
Evidence codes: IDA direct assay

Any process that results in a change in state or activity of a cell (in terms of movement, secretion, enzyme production, gene expression, etc.) as a result of a glyceraldehyde stimulus.

Genes annotated directly (1):
- Plcb1 (phospholipase C beta 1): involved in, IDA PMID:11377826

Identifier: GO:1905631
Parent terms: is a cellular response to monosaccharide stimulus; is a response to glyceraldehyde
